Organism: Rattus norvegicus
Source: Gene Ontology annotations
Aspect: molecular function
Evidence codes: IBA biological aspect of ancestor; IDA direct assay; IEA electronic annotation; ISO sequence orthology

Genes annotated directly (1):
- Gcdh: enables, IDA PMID:2899130; IDA PMID:6895440; IEA; IBA; 1 more

GO term: glutaryl-CoA dehydrogenase activity
Catalysis of the reaction: glutaryl-CoA + 2 H+ + oxidized [electron-transfer flavoprotein] = (2E)-butenoyl-CoA + CO2 + reduced [electron-transfer flavoprotein].
Identifier: GO:0004361
Parent terms: is a acyl-CoA dehydrogenase activity
